Organism: Homo sapiens
Source: miEAA, NPInter mature

microRNAs (8):
- hsa-miR-6835-3p
- hsa-miR-379-3p
- hsa-miR-144-3p
- hsa-miR-365b-3p
- hsa-miR-155-3p
- hsa-miR-154-3p
- hsa-miR-493-5p
- hsa-miR-365a-3p

microRNA set: AL021068.1
